Organism: Homo sapiens
Source: miEAA, GO Annotations indirect mature

microRNAs (25):
hsa-miR-4650-3p hsa-miR-4534 hsa-miR-892c-5p hsa-miR-215-5p hsa-miR-589-3p hsa-miR-4262 hsa-miR-379-5p hsa-miR-129-5p hsa-miR-125b-5p hsa-miR-181a-5p hsa-miR-6832-5p hsa-miR-181d-5p hsa-miR-7-5p hsa-miR-192-5p hsa-miR-181b-5p hsa-miR-19a-3p hsa-miR-543 hsa-miR-3529-5p hsa-miR-181c-5p hsa-miR-4451 hsa-miR-8082 hsa-miR-606 hsa-miR-335-5p hsa-miR-218-5p hsa-miR-552-5p

microRNA set: dendritic cell migration (GO:0036336)
